Nuclear periphery
Homo sapiens, Enrichr library Jensen COMPARTMENTS

Set type: proteins located in a subcellular compartment
Resource: http://compartments.jensenlab.org/

Genes (119):
ATF7, SORBS1, SATB1, SRRM1, NUP205, LMNA, MATR3, NUP35, PPIG, CEBPB, LRIF1, HAT1, ARFGEF1, THOC1, DNMT3A, IPO5, ATN1, ZNF703, RUNX1T1, GHRHR, CFL1, PAXIP1, CFL2, GFI1B, PIAS4,
SPTBN4, SATB2, RANBP6, PHF5A, KIN, DCAF7, AKAP8, NUP107, MEN1, CLIC4, BLM, PRPF40A, ENC1, HNRNPM, RUVBL1, KIF4A, YEATS4, ATXN3, MBD1, KRT8, TEP1, ZNF350, DDX39B, GFI1, RUVBL2,
JAK2, SMC3, NUP153, SCAF8, XPOT, RNASEL, ALOX5, AKAP8L, NSMF, MAEA, NUP98, MORC3, ATXN1, KPNB1, MYB, NCOR2, CXXC1, POLA1, KIF4B, NUMA1, STX1B, TNPO2, ATF4, CAD, FIGN,
EBNA1BP2, LMNB1, TELO2, PML, YY1, SRPK1, CENPF, LMNB2, PSMA6, AHCTF1, TINF2, DNTT, SFPQ, SMARCAD1, SUV39H1, RGS12, IPO4, SPARC, MAPT, ZNF326, GMCL1, PHB2, NONO, PSIP1, NUFIP1,
SNW1, CASK, TENM1, OGG1, TGFB1I1, NARF, TPR, CHMP1A, PRKCZ, TP53, ATXN7, HLCS, PHACTR3, PSPC1, ERCC8, CENPW, TNPO1, PRKCD, NUP93
